neurotransmitter-gated ion channel clustering
Rattus norvegicus, Gene Ontology annotations

The receptor clustering process in which neurotransmitter-gated ion channels are localized to distinct domains in the cell membrane.

Identifier: GO:0072578
Parent terms: is a receptor clustering; part of synapse organization
Child terms with annotated genes: glycine receptor clustering (1); gamma-aminobutyric acid receptor clustering (5); NMDA glutamate receptor clustering (6); glutamate receptor clustering (9)
Aspect: biological process
Evidence codes: ISO sequence orthology

Genes annotated directly (3):
- Lrrtm4 (leucine rich repeat transmembrane neuronal 4): acts upstream of or within, ISO
- Nlgn2 (neuroligin 2): acts upstream of or within, ISO
- Slitrk3 (SLIT and NTRK-like family, member 3): acts upstream of or within, ISO

Further genes annotated to more specific terms (15):
- Apoe (apolipoprotein E)
- Chrdl1 (chordin-like 1)
- Dlg4 (discs large MAGUK scaffold protein 4)
- Glra3 (glycine receptor, alpha 3)
- Glrb (glycine receptor, beta)
- Gphn (gephyrin)
- Gria2 (glutamate ionotropic receptor AMPA type subunit 2)
- Htr1a (5-hydroxytryptamine receptor 1A)
- Lhfpl4 (LHFPL tetraspan subfamily member 4)
- Nlgn1 (neuroligin 1)
- Nrxn1 (neurexin 1)
- Pick1 (protein interacting with PRKCA 1)
- Reln (reelin)
- Shank3 (SH3 and multiple ankyrin repeat domains 3)
- Shisa7 (shisa family member 7)
